MYCOPHENOLATE MOFETIL
Homo sapiens, Enrichr library DGIdb Drug Targets 2024

Set type: protein targets of a drug or compound
Resource: https://dgidb.org/

Genes (12):
- AR (androgen receptor)
- CES1 (carboxylesterase 1)
- CES2 (carboxylesterase 2)
- CYP2C8 (cytochrome P450 family 2 subfamily C member 8)
- EPO (erythropoietin)
- HUS1 (HUS1 checkpoint clamp component)
- IL12A (interleukin 12A)
- IL15 (interleukin 15)
- IMPDH1 (inosine monophosphate dehydrogenase 1)
- IMPDH2 (inosine monophosphate dehydrogenase 2)
- PRTN3 (proteinase 3)
- UGT1A7 (UDP glucuronosyltransferase family 1 member A7)
